nuclear periphery
Nakaseomyces glabratus CBS 138, Gene Ontology annotations

The portion of the nuclear lumen proximal to the inner nuclear membrane.

Identifier: GO:0034399
Parent terms: is a cellular anatomical structure; part of nuclear lumen
Aspect: cellular component
Evidence codes: IEA electronic annotation

Genes annotated directly: located in, IEA (30):
CAGL0K09526g CAGL0J06776g CAGL0I03674g CAGL0L04862g CAGL0J01089g CAGL0L09625g CAGL0F01199g CAGL0G03443g CAGL0J00605g CAGL0M04961g CAGL0J09636g CAGL0L09152g CAGL0H10494g CAGL0B02189g CAGL0D04620g CAGL0L05852g CAGL0J11440g CAGL0J00759g CAGL0A04807g CAGL0J10340g CAGL0H03069g CAGL0F03091g PSE1 CAGL0I01584g CAGL0G03399g
CAGL0G02211g CAGL0H07821g CAGL0G01144g TIF34 CAGL0G00902g
